# positive regulation of T-helper 2 cell differentiation

Organism: Mus musculus
Source: Gene Ontology annotations
Aspect: biological process
Evidence codes: IDA direct assay; IEA electronic annotation; IGI genetic interaction; IMP mutant phenotype; ISO sequence orthology

Any process that activates or increases the frequency, rate or extent of T-helper 2 cell differentiation.

Genes annotated directly (7):
- Il18 (interleukin 18): involved in, IMP PMID:12829194
- Il4ra (interleukin 4 receptor, alpha): acts upstream of or within, IGI with Hlx (positively regulates T-helper 2 cell differentiation) PMID:16424184
- Il6 (interleukin 6): acts upstream of or within, IDA (positively regulates T-helper 2 cell differentiation) PMID:12594267
- Nlrp3 (NLR family, pyrin domain containing 3): involved in, IMP PMID:26098997
- Prkcz (protein kinase C, zeta): involved in, IMP PMID:15987782
- Rara (retinoic acid receptor, alpha): involved in, IEA; ISO
- Tnfsf4 (tumor necrosis factor (ligand) superfamily, member 4): involved in, IDA PMID:18354165

Identifier: GO:0045630
Synonyms: up regulation of T-helper 2 cell differentiation; up-regulation of T-helper 2 cell differentiation; upregulation of T-helper 2 cell differentiation
Parent terms: is a positive regulation of immune effector process; is a positive regulation of type 2 immune response; is a positive regulation of T-helper cell differentiation; is a regulation of T-helper 2 cell differentiation
Regulates: positively regulates T-helper 2 cell differentiation
